Organism: Macaca mulatta
Source: Gene Ontology annotations
Aspect: biological process
Evidence codes: IEA electronic annotation; ISS sequence or structural similarity

Genes annotated directly (2):
- ARHGEF15 (Rho guanine nucleotide exchange factor 15): involved in, IEA; ISS
- NEUROD2 (neuronal differentiation 2): involved in, IEA

GO term: negative regulation of synapse maturation
Any process that stops, prevents or reduces the frequency, rate or extent of synapse maturation.
Identifier: GO:2000297
Synonyms: negative regulation of synaptic maturation
Parent terms: is a negative regulation of developmental process; is a regulation of synapse maturation; is a negative regulation of synapse organization
Regulates: negatively regulates synapse maturation
